fructose 2,6-bisphosphate metabolic process
Candida tropicalis MYA-3404, Gene Ontology annotations

The chemical reactions and pathways involving fructose 2,6-bisphosphate. The D enantiomer is an important regulator of the glycolytic and gluconeogenic pathways. It inhibits fructose 1,6-bisphosphatase and activates phosphofructokinase.

Identifier: GO:0006003
Synonyms: fructose 2,6-bisphosphate metabolism
Parent terms: is a organophosphate metabolic process; is a carbohydrate derivative metabolic process
Aspect: biological process
Evidence codes: IEA electronic annotation

Genes annotated directly: acts upstream of or within, IEA (4):
- CTRG_04092 (6-phosphofructo-2-kinase)
- PFK26 (Pfk26p)
- CTRG_04637 (bifunctional fructose-2,6-bisphosphate 2-phosphatase/6-phosphofructo-2-kinase)
- CTRG_03101 (fructose-2,6-bisphosphatase)
